CREBZF (CREB/ATF bZIP transcription factor)
Homo sapiens, ChEA3 tissue library, hematopoietic

Content: genes co-expressed with the factor in samples of this tissue

Co-expressed genes (300):
SLC17A9, DDX17, SNRNP70, NUMA1, AC009303.3, MAPK8IP3, TEKT1, TMEM259, RP4-816N1.8, LENG8, MINDY3, CICP14, LIG4, WASH5P, SRRM2, RUSC1, SBF1, ANAPC2, NEURL4, ACIN1, CDKN1B, ARHGAP4, RP11-958N24.1, SUN2, SUGP2,
MTA1, INPPL1, ARHGAP45, RASGRP2, HNRNPUL2, GRK2, ARHGEF1, ZDHHC8, GRAMD4, FAM53B, PARP10, USP19, MARK2, SF1, GTF2I, PRR12, SEPTIN9, PIEZO1, ILF3, HNRNPL, INTS1, TUBGCP6, CIC, NOP53, BRD2,
PPP1R12C, PBXIP1, ZMIZ2, PLXND1, PBX2, KDM5C, ZNF316, MYO18A, CLASRP, RAPGEF1, KMT2D, CHD3, PRRC2A, DCAF15, RP11-1212A22.1, ARHGEF2, TP53I13, BAHCC1, SRSF5, ERLN, ATXN7L3, RP11-54I5.1, PPP1R9B, LTB4R2, RASAL3,
LSM14B, HNRNPUL1, DDX39B, LRCH4, ARHGEF18, TBC1D9B, CSNK1G2, TLE5, AC000078.5, KIFC2, PPP6R1, PKD1P1, HDAC10, U2AF2, MLLT6, AKT1, IQSEC3P1, CLCN7, STMN3, RPL26, ABHD17A, NOP9, ACAP3, UBTF, RP11-488L18.4,
HSFX1, CHPF2, ZNF768, SPPL2B, TRA2B, NUP210, TLR9, QSOX2, EEF2, TPT1, P2RY4, NDOR1, TEPSIN, TSC22D4, RPL6, ACADVL, CEP131, SENP3, MYO15B, WDR81, DNM2, TELO2, MYH9, RPS24, HNRNPK,
FSCN2, RP11-57G22.1, ATXN2L, C21orf140, HMGN1, VAV2, CTC-281F24.5, SART1, DGKZ, ARHGAP33, ABCA7, PCNX3, H1-10, MAZ, EWSR1, ATP2A3, BMF, FBRSL1, SYNGAP1, GRIFIN, TAOK2, CAPN15, CCDC188, FBXL19, PPP6R2,
LIMD2, INO80E, PACS1, CARMIL2, PFKL, LMF2, MTA2, RPL22, MAT2A, AHSA2P, LINGO3, STAT6, WASH2P, KHNYN, AP3D1, CDH24, SH2B1, PRAG1, DAZAP1, BLTP2, FZR1, ADD1, CARD11, ZBTB12, SLC35E2B,
HNRNPA3, CNOT3, RP5-966M1.6, USF2, HNRNPUL2-BSCL2, KDM2A, TBC1D10C, INPP5D, LDB1, IZUMO4, ISY1-RAB43, BTBD2, REPIN1, FLNA, MARCKSL1P1, AHNAK, PHF2, REXO1, KLC1, CYTH1, ZNF646, RPS6KA4, KCNAB2, MGAT4B, MIB2,
TMEM129, FUS, GGA2, PTBP1, NELFB, PI4KA, RALY, AKAP17A, TNRC18, OCIAD1, DIDO1, DYNLL2, PHRF1, SUPT6H, SMIM17, CEP63, TNK2, PNPLA2, C11orf42, FO538757.1, MAFK, FBXO39, HNRNPA0, ATP13A1, RAI1,
PRRC2B, EIF4H, SCRIB, SMNDC1, CYP2D6, PTAR1, POM121, SCAF1, ABHD16B, CPSF1, GANAB, BLK, CICP16, DEF6, SH3BP5L, TRIO, SRCAP, SF3A2, TBC1D14, KLF13, KLF16, RCSD1, RPS8, PHF1, BAG6,
TCF3, FBRS, ZC3H7B, HNRNPD, MACROH2A1, SGSM3, FREY1, SKIC2, CTD-2575K13.6, LEMD2, MYO9B, RPL23AP42, CSK, PREX1, ATRN, SIPA1, HNRNPA2B1, NUFIP2, DOCK2, ESYT2, CDC42BPG, EIF4G2, PKN1, MEGF6, NADK,
OSBPL5, PPAN-P2RY11, PURB, SSBP4, MEF2D, AMDHD2, SLC38A10, SH3BP1, PLXNB2, PRADC1P1, TGOLN2, WDTC1, GOLGA8N, AKAP8L, HMG20B, CALML6, TTC7A, DLG4, RPS4X, POLR2A, TYK2, CLSTN1, FAAP100, SYVN1, AC093162.5
